Organism: Homo sapiens
Source: Harmonizome dataset GeneRIF Biological Term Annotations
Set type: biological term
Association: gene-biological term associations from literature-supported statements describing functions of genes
Measurement: association by literature curation

Genes (9):
CHRNA3, CNR1, COMT, DDC, DRD2, LEP, MC4R, NHLH2, SOD1

Gene list: motivation
